# MP:0004022 abnormal cone electrophysiology

Organism: Mus musculus
Source: Enrichr library MGI Mammalian Phenotype 2017
Set type: genes associated with a phenotype

Genes (67):
Acta2, Adgrv1, Agtpbp1, Atp8a2, Bbs1, Bbs4, C1qtnf5, C2ORF71, Cabp4, Cacna1f, Cacna2d4, Ccdc66, Clcn2, Cngb3, Cplx3, Crx, Dab1, E2f1, Rho, Egflam, Elovl4, Fscn2, Glra1, Gnao1, Gnat1,
Gnat2, Gnb3, Grm6, Grn, Guca1a, Gucy2d, Irx6, Lca5, Lpcat1, Lrit3, Mertk, Mir124a-1, Nr2e3, Nxnl1, Opn1sw, Otx2, Pde6b, Pde6c, Pde6d, Prom1, Prph2, Reln, Rgs11, Rp1, Rp1l1,
Rpe65, Rpgr, Rpgrip1, Rs1, Saxo6, Spata7, Rp2, Stra6, Syne2, Thrb, THUMPD3-AS1, Trpm1, Tshr, Tulp1, Unc13b, Vsx1, Whrn
